# TOR1AIP1-related multisystem disorder

Organism: Homo sapiens
Source: GenCC gene-disease validity submissions

Genes (1):
- TOR1AIP1 (torsin 1A interacting protein 1): definitive (autosomal recessive, ClinGen) PMID:8324822 PMID:9305626

Identifier: MONDO:0100591
